GO term: negative regulation of post-translational protein modification
Species: Homo sapiens
Database: Gene Ontology annotations
Description: Any process that stops, prevents or reduces the frequency, rate or extent of post-translational protein modification.
Identifier: GO:1901874
Synonyms: down regulation of post-translational amino acid modification; down regulation of post-translational modification; down regulation of post-translational protein modification; down regulation of posttranslational amino acid modification; down regulation of posttranslational modification; down regulation of posttranslational protein modification
Parent terms: is a negative regulation of protein modification process; is a regulation of post-translational protein modification
Regulates: negatively regulates post-translational protein modification
Child terms with annotated genes: negative regulation of protein modification by small protein conjugation or removal (78)
Aspect: biological process
Evidence codes: IEA electronic annotation; IMP mutant phenotype

Genes annotated directly (3):
- CRTAP (cartilage associated protein): involved in, IMP (results in maturation of collagen type I trimer) PMID:19846465
- FLCN (folliculin): involved in, IEA
- P3H1 (prolyl 3-hydroxylase 1): involved in, IMP (results in maturation of collagen type I trimer) PMID:17277775; IMP (results in maturation of collagen type I trimer) PMID:22615817

Further genes annotated to more specific terms (78):
ABL1, ADGRB1, AKT1, BAG2, BAG5, BEX1, BEX2, BEX3, BEX4, CAMLG, CAPN3, CAV1, CDK1, CEP63, CEP78, CHP1, COPS9, CRY1, CTNNB1, DCUN1D3, DNAJA1, DNAJB2, DTX3L, FBXO5, FSCB,
GNL3L, GPS2, GTPBP4, HDAC8, HSPA1A, HSPA1B, ISG15, IVNS1ABP, KLHL40, MAD2L1, MAD2L2, MAGEA2, MARCHF6-DT, MARCHF7, MINAR1, MIR101-1, MIR138-1, N4BP1, NXN, OGT, PARK7, PARP10, PER2, PIAS3, PINX1,
PLAA, PPIA, PRKCE, PRKCG, PRMT3, RELA, RPS3, SENP2, SH3RF2, SIRT7, SPOPL, SPRY2, SQSTM1, STK33, SVBP, TAF1, TNFAIP3, TRIM21, TRIM44, TSPO, TTC36, U2AF2, UBXN1, UFL1, USP4,
USP44, VPS28, WNK1
